# Mesenchymal stem cell, Undefined, Oral Squamous Cell Carcinoma

Organism: Homo sapiens
Source: CellMarker 2.0
Tissue: Undefined
Condition: Oral Squamous Cell Carcinoma

Marker genes (2):
- KIT (KIT proto-oncogene, receptor tyrosine kinase): reported as CD117; experiment (PMID 22119814)
- PROM1 (prominin 1): reported as CD133; experiment (PMID 22119814)

Cell Ontology: CL:0000134
Papers: The utility of CD44, CD117 and CD133 in identification of cancer stem cells (CSC) in oral squamous cell carcinomas (OSCC). Romanian journal of morphology and embryology = Revue roumaine de morphologie et embryologie 2011 (PMID 22119814)
